# EPHA8

Organism: Homo sapiens
Source: Harmonizome dataset Pathway Commons Protein-Protein Interactions
Set type: interacting protein
Association: protein-protein associations from low-throughput or high-throughput protein-protein interaction data
Measurement: association by data aggregation

EPH receptor A8. This gene encodes a member of the ephrin receptor subfamily of the protein-tyrosine kinase family. EPH and EPH-related receptors have been implicated in mediating developmental events, particularly in the nervous system. Receptors in the EPH subfamily typically have a single kinase domain and an extracellular region containing a Cys-rich domain and 2 fibronectin type III repeats. The ephrin receptors are divided into 2 groups based on the similarity of their extracellular domain sequences and their affinities for binding ephrin-A and ephrin-B ligands. The protein encoded by this gene functions as a receptor for ephrin A2, A3 and A5 and plays a role in short-range contact-mediated axonal guidance during development of the mammalian nervous system. [provided by RefSeq, Jul 2008] (NCBI Entrez Gene Database, 2046)

Genes (23):
- AK4 (adenylate kinase 4)
- ANKS1A (ankyrin repeat and sterile alpha motif domain containing 1A)
- CBL (Cbl proto-oncogene)
- DARS2 (aspartyl-tRNA synthetase 2, mitochondrial)
- EFNA1 (ephrin A1)
- EFNA2 (ephrin A2)
- EFNA3 (ephrin A3)
- EFNA4 (ephrin A4)
- EFNA5 (ephrin A5)
- FYN (FYN proto-oncogene, Src family tyrosine kinase)
- G3BP1 (G3BP stress granule assembly factor 1)
- LRRK1 (leucine rich repeat kinase 1)
- NGEF (neuronal guanine nucleotide exchange factor)
- PIK3CG (phosphatidylinositol-4,5-bisphosphate 3-kinase catalytic subunit gamma)
- PIK3R6 (phosphoinositide-3-kinase regulatory subunit 6)
- PKM (pyruvate kinase M1/2)
- PSMC5 (proteasome 26S subunit, ATPase 5)
- RAC1 (Rac family small GTPase 1)
- RHOA (ras homolog family member A)
- UBC (ubiquitin C)
- VAV2 (vav guanine nucleotide exchange factor 2)
- VAV3 (vav guanine nucleotide exchange factor 3)
- ZNF746 (zinc finger protein 746)

Link: http://www.ncbi.nlm.nih.gov/gene/2046
